# Thymus-macrophage

Organism: Homo sapiens
Source: Enrichr library Tabula Sapiens
Set type: marker genes of a cell type
Resource: https://tabula-sapiens-portal.ds.czbiohub.org/

Genes (100):
- LYVE1 (lymphatic vessel endothelial hyaluronan receptor 1)
- RPL13A (ribosomal protein L13a)
- VIM (vimentin)
- RPS13 (ribosomal protein S13)
- CST3 (cystatin C)
- RPLP1 (ribosomal protein lateral stalk subunit P1)
- RNASE1 (ribonuclease A family member 1, pancreatic)
- PLTP (phospholipid transfer protein)
- RPS15 (ribosomal protein S15)
- FTH1 (ferritin heavy chain 1)
- RPL12 (ribosomal protein L12)
- RPL34 (ribosomal protein L34)
- OAZ1 (ornithine decarboxylase antizyme 1)
- MT-CO3 (mitochondrially encoded cytochrome c oxidase III)
- CYBA (cytochrome b-245 alpha chain)
- SELENOP (selenoprotein P)
- RPL36 (ribosomal protein L36)
- RPS2 (ribosomal protein S2)
- HSP90B1 (heat shock protein 90 beta family member 1)
- MT-ND3 (mitochondrially encoded NADH dehydrogenase 3)
- RPS23 (ribosomal protein S23)
- S100A9 (S100 calcium binding protein A9)
- SRGN (serglycin)
- FTL (ferritin light chain)
- RPL30 (ribosomal protein L30)
- S100A6 (S100 calcium binding protein A6)
- RPL28 (ribosomal protein L28)
- RPS27A (ribosomal protein S27a)
- APOE (apolipoprotein E)
- TYROBP (transmembrane immune signaling adaptor TYROBP)
- GLUL (glutamate-ammonia ligase)
- MT-ND5 (mitochondrially encoded NADH dehydrogenase 5)
- CTSS (cathepsin S)
- TPT1 (tumor protein, translationally-controlled 1)
- CTSB (cathepsin B)
- RPL18A (ribosomal protein L18a)
- C1QA (complement C1q A chain)
- CD36 (CD36 molecule (CD36 blood group))
- CTSD (cathepsin D)
- MT-ND2 (mitochondrially encoded NADH dehydrogenase 2)
- S100A11 (S100 calcium binding protein A11)
- RPS19 (ribosomal protein S19)
- LAPTM5 (lysosomal protein transmembrane 5)
- HSP90AA1 (heat shock protein 90 alpha family class A member 1)
- TMSB10 (thymosin beta 10)
- RPL8 (ribosomal protein L8)
- RPS27 (ribosomal protein S27)
- RPLP2 (ribosomal protein lateral stalk subunit P2)
- THBS1 (thrombospondin 1)
- HMOX1 (heme oxygenase 1)
- EIF1 (eukaryotic translation initiation factor 1)
- RPS18 (ribosomal protein S18)
- SH3BGRL3 (SH3 domain binding glutamate rich protein like 3)
- RPL19 (ribosomal protein L19)
- RPS24 (ribosomal protein S24)
- MT-CO1 (mitochondrially encoded cytochrome c oxidase I)
- B2M (beta-2-microglobulin)
- RPL37 (ribosomal protein L37)
- SERF2 (small EDRK-rich factor 2)
- NPC2 (NPC intracellular cholesterol transporter 2)
- RPS8 (ribosomal protein S8)
- S100A4 (S100 calcium binding protein A4)
- CTSL (cathepsin L)
- MT-ATP6 (mitochondrially encoded ATP synthase 6)
- CD63 (CD63 molecule)
- RPL39 (ribosomal protein L39)
- RPS9 (ribosomal protein S9)
- ATP5F1E (ATP synthase F1 subunit epsilon)
- RPL41 (ribosomal protein L41)
- PFN1 (profilin 1)
- C1QC (complement C1q C chain)
- FCER1G (Fc epsilon receptor Ig)
- MT-ND4 (mitochondrially encoded NADH dehydrogenase 4)
- MT-ND1 (mitochondrially encoded NADH dehydrogenase 1)
- CSTB (cystatin B)
- RPL32 (ribosomal protein L32)
- MT-CO2 (mitochondrially encoded cytochrome c oxidase II)
- MYL6 (myosin light chain 6)
- RPS14 (ribosomal protein S14)
- FABP5 (fatty acid binding protein 5)
- YBX1 (Y-box binding protein 1)
- ACTG1 (actin gamma 1)
- FOS (Fos proto-oncogene, AP-1 transcription factor subunit)
- GAPDH (glyceraldehyde-3-phosphate dehydrogenase)
- C1QB (complement C1q B chain)
- PTMA (prothymosin alpha)
- RPL11 (ribosomal protein L11)
- RPL37A (ribosomal protein L37a)
- MT-CYB (mitochondrially encoded cytochrome b)
- S100A8 (S100 calcium binding protein A8)
- EEF1A1 (eukaryotic translation elongation factor 1 alpha 1)
- LGALS1 (galectin 1)
- FABP4 (fatty acid binding protein 4)
- MRC1 (mannose receptor C-type 1)
- FCGRT (Fc gamma receptor and transporter)
- RPS28 (ribosomal protein S28)
- GPX1 (glutathione peroxidase 1)
- CD163 (CD163 molecule)
- UBA52 (ubiquitin A-52 residue ribosomal protein fusion product 1)
- TMSB4X (thymosin beta 4 X-linked)
